Organism: Bos taurus
Source: Gene Ontology annotations
Aspect: molecular function
Evidence codes: IEA electronic annotation; ISS sequence or structural similarity

Genes annotated directly (6):
- HMGA2 (high mobility group AT-hook 2): enables, ISS
- POLB (DNA polymerase beta): enables, ISS; IEA
- POLG (DNA polymerase gamma, catalytic subunit): enables, IEA
- POLQ (DNA polymerase theta): enables, IEA
- XRCC5 (X-ray repair cross complementing 5): contributes to, IEA
- XRCC6 (X-ray repair cross complementing 6): enables, IEA

GO term: 5'-deoxyribose-5-phosphate lyase activity
Catalysis of the reaction: a 5'-end 2'-deoxyribose-2'-deoxyribonucleotide-DNA = (2E,4S)-4-hydroxypenten-2-al-5-phosphate + a 5'-end 5'-phospho-2'-deoxyribonucleoside-DNA + H+.
Identifier: GO:0051575
Synonyms: 5'-deoxyribose phosphate activity
Parent terms: is a carbon-oxygen lyase activity; is a catalytic activity, acting on DNA
